# chondrocalcinosis

Organism: Xenopus tropicalis
Source: Alliance of Genome Resources disease annotations
Evidence codes: IEA electronic annotation

An arthritis that has material basis in the accumulation of salt crystals located in joint.

Associated genes (1):
- ankh (ANKH inorganic pyrophosphate transport regulator): implicated via orthology, IEA based on ANKH (Hsa)

Identifier: DOID:1156
Synonyms: Calcium Pyrophosphate Deposition Disease; Calcium Pyrophosphate Dihydrate Deposition; chondrocalcinoses; pseudogout
Parent terms: is a arthritis; is a Crystal Arthropathies
